cellular protein localization (GO:0034613)
Caenorhabditis elegans, WormEnrichr library GO Biological Process GeneRIF Predicted zscore

Set type: genes predicted for the term from their co-expression with genes already linked to it

Genes (200):
aakg-1, aat-3, aex-3, afd-1, ama-1, apa-2, apc-17, attf-3, B0353.1, B0511.12, bltp-2, bris-1, bug-1, C06B8.7, C24A8.6, cam-1, cbp-1, cdh-1, cdh-3, cdh-4, cfi-1, chd-3, chd-7, cip-2A, cls-3,
cmtr-1, cnt-2, coh-1, cpt-1, crb-1, cst-2, daf-1, daf-2, daf-3, daf-4, daf-5, daf-8, denn-4, dhhc-8, din-1, dip-2, dlg-1, dpy-21, dpy-28, dys-1, egl-10, egl-27, elks-1, epg-5, F39C12.1,
F46H5.4, F54B3.1, F54C8.6, fln-2, fmil-1, fnip-2, frm-5.1, fzr-1, gck-4, gei-8, gogo-1, gpb-1, H05C05.1, hda-4, hecd-1, hgap-2, hmr-1, hpo-11, jac-1, K09F5.6, K10C3.4, lam-2, lat-1, let-363, let-526,
let-711, let-765, lin-13, lin-14, lin-17, lin-36, lin-59, lrk-1, lrp-2, lst-6, M03C11.3, madd-2, magi-1, magu-1, mca-3, mep-1, mig-38, mrck-1, mtm-3, mtm-5, myrf-2, nhl-2, nhr-119, nlr-1, npp-3,
nrx-1, nurf-1, olrn-1, par-1, pat-3, pezo-1, phkb-1, piki-1, pis-1, plx-1, plx-2, pmr-1, ppm-1.D, pqn-15, pqn-20, pqn-41, pqn-65, pqn-87, prp-8, ptp-3, R04E5.8, rbc-1, rbc-2, rga-9, rig-4,
rpi-2, rpm-1, sam-10, sax-2, sax-3, sax-7, sdc-3, sea-2, sec-16A.2, sel-2, set-16, set-26, sfa-1, shn-1, slo-1, sma-1, sma-9, snf-6, snrp-200, soap-1, spc-1, sptf-3, src-1, ssl-1, sup-26,
sur-2, syg-1, T04C9.1, T24B8.7, ten-1, tftc-1, tlk-1, tln-1, tmem-131, toe-4, tol-1, trpp-9, trr-1, tsct-2, tub-2, twk-2, unc-16, unc-2, unc-26, unc-33, unc-34, unc-40, unc-44, unc-51, unc-53,
unc-70, unc-73, vab-1, vps-50, wdfy-3, wnk-1, xpo-1, xrn-1, Y32H12A.8, Y39G10AR.11, Y43F8C.3, Y50D7A.8, Y54G2A.26, Y60A3A.11, Y64G10A.7, Y71G12B.13, Y71H2B.8, Y75B8A.13, Y75B8A.19, Y75B8A.6, Y79H2A.3, zfh-2, zfp-1, ZK688.5, zoo-1
